Organism: Rattus norvegicus
Source: Gene Ontology annotations
Aspect: biological process
Evidence codes: IBA biological aspect of ancestor; IEA electronic annotation; ISO sequence orthology

Genes annotated directly (6):
- Bub1 (BUB1 mitotic checkpoint serine/threonine kinase): involved in, IBA
- Bub1b (BUB1 mitotic checkpoint serine/threonine kinase B): involved in, IBA
- Meikin (meiotic kinetochore factor): acts upstream of or within, ISO | involved in, IEA
- Ppp2r1a (protein phosphatase 2 scaffold subunit A alpha): acts upstream of or within, ISO | involved in, IBA
- Ppp2r1b (protein phosphatase 2 scaffold subunit A beta): involved in, IBA
- Sgo2 (shugoshin 2): acts upstream of or within, ISO

GO term: meiotic sister chromatid cohesion, centromeric
The cell cycle process in which centromeres of sister chromatids are joined during meiosis.
Identifier: GO:0051754
Synonyms: centromeric meiotic sister chromatin cohesion; meiotic sister chromatid cohesion at centromere; sister chromatid cohesion at centromere at meiosis I
Parent terms: is a meiotic sister chromatid cohesion; is a centromeric sister chromatid cohesion
